Gene list: regulation of inhibitory postsynaptic membrane potential
Species: Homo sapiens
Database: Harmonizome dataset GO Biological Process Annotations
Description: Any process that modulates the establishment or extent of the inhibitory postsynaptic potential (IPSP) which is a temporary decrease in postsynaptic membrane potential due to the flow of negatively charged ions into the postsynaptic cell. The flow of ions that causes an IPSP is an inhibitory postsynaptic current (IPSC) and makes it more difficult for the neuron to fire an action potential. (Gene Ontology, GO_0060080)
Link: http://amigo.geneontology.org/amigo/term/GO:0060080
Set type: biological process
Association: gene-biological process associations from curated gene annotations
Measurement: association by literature curation

Genes (12):
CHRNA4, RIMS2, NLGN2, IGSF9B, NLGN3, UNC13B, DRD4, GRIK2, GRIK1, ADRB1, RIMS1, GLRA1
